# T cell activation (GO:0042110)

Organism: Mus musculus
Source: miEAA, GO Annotations indirect mature

microRNAs (169):
mmu-let-7a-5p mmu-let-7b-5p mmu-let-7c-5p mmu-let-7d-5p mmu-let-7e-5p mmu-let-7f-5p mmu-let-7g-5p mmu-let-7i-5p mmu-miR-106a-5p mmu-miR-106b-5p mmu-miR-10a-5p mmu-miR-10b-5p mmu-miR-1187 mmu-miR-1190 mmu-miR-1192 mmu-miR-1195 mmu-miR-1198-5p mmu-miR-1199-5p mmu-miR-124-3p mmu-miR-128-3p mmu-miR-130a-3p mmu-miR-130b-3p mmu-miR-134-5p mmu-miR-136-5p mmu-miR-140-5p
mmu-miR-141-3p mmu-miR-142a-3p mmu-miR-142a-5p mmu-miR-146a-5p mmu-miR-148a-3p mmu-miR-148b-3p mmu-miR-149-5p mmu-miR-152-3p mmu-miR-15a-5p mmu-miR-15b-5p mmu-miR-16-5p mmu-miR-17-5p mmu-miR-181a-5p mmu-miR-181b-5p mmu-miR-1839-5p mmu-miR-185-5p mmu-miR-1894-3p mmu-miR-1896 mmu-miR-1906 mmu-miR-1907 mmu-miR-1928 mmu-miR-1953 mmu-miR-195a-5p mmu-miR-1961 mmu-miR-1968-5p
mmu-miR-199a-5p mmu-miR-19a-3p mmu-miR-19b-3p mmu-miR-1a-3p mmu-miR-1b-5p mmu-miR-200a-3p mmu-miR-202-3p mmu-miR-206-3p mmu-miR-20a-5p mmu-miR-20b-5p mmu-miR-210-3p mmu-miR-2139 mmu-miR-214-3p mmu-miR-21a-5p mmu-miR-221-3p mmu-miR-222-3p mmu-miR-223-3p mmu-miR-23b-3p mmu-miR-23b-5p mmu-miR-24-3p mmu-miR-27a-3p mmu-miR-27b-3p mmu-miR-290a-5p mmu-miR-292a-5p mmu-miR-297a-5p
mmu-miR-297b-3p mmu-miR-297b-5p mmu-miR-297c-5p mmu-miR-298-5p mmu-miR-29a-3p mmu-miR-29b-2-5p mmu-miR-301a-3p mmu-miR-301b-3p mmu-miR-3081-3p mmu-miR-3082-5p mmu-miR-3087-3p mmu-miR-3089-5p mmu-miR-3097-3p mmu-miR-30e-5p mmu-miR-3100-5p mmu-miR-3104-5p mmu-miR-3106-5p mmu-miR-320-3p mmu-miR-322-5p mmu-miR-323-3p mmu-miR-324-3p mmu-miR-329-3p mmu-miR-331-5p mmu-miR-339-5p mmu-miR-342-3p
mmu-miR-3470b mmu-miR-3473a mmu-miR-34b-5p mmu-miR-350-3p mmu-miR-362-3p mmu-miR-377-3p mmu-miR-3968 mmu-miR-3969 mmu-miR-410-5p mmu-miR-425-5p mmu-miR-450b-3p mmu-miR-466a-3p mmu-miR-466a-5p mmu-miR-466b-3p mmu-miR-466c-3p mmu-miR-466d-3p mmu-miR-466d-5p mmu-miR-466e-3p mmu-miR-466e-5p mmu-miR-466f-3p mmu-miR-466h-5p mmu-miR-466i-3p mmu-miR-466i-5p mmu-miR-466j mmu-miR-466k
mmu-miR-466l-5p mmu-miR-466m-3p mmu-miR-466m-5p mmu-miR-466n-3p mmu-miR-466n-5p mmu-miR-466o-3p mmu-miR-466p-3p mmu-miR-466p-5p mmu-miR-466q mmu-miR-467f mmu-miR-467g mmu-miR-495-3p mmu-miR-497a-5p mmu-miR-5098 mmu-miR-5100 mmu-miR-5101 mmu-miR-511-3p mmu-miR-5123 mmu-miR-5135 mmu-miR-541-5p mmu-miR-665-3p mmu-miR-669c-3p mmu-miR-669m-3p mmu-miR-669m-5p mmu-miR-672-3p
mmu-miR-673-5p mmu-miR-692 mmu-miR-695 mmu-miR-697 mmu-miR-6973a-3p mmu-miR-706 mmu-miR-709 mmu-miR-713 mmu-miR-717 mmu-miR-741-3p mmu-miR-743a-3p mmu-miR-743b-3p mmu-miR-761 mmu-miR-7b-5p mmu-miR-882 mmu-miR-883a-5p mmu-miR-9-5p mmu-miR-93-5p mmu-miR-98-5p
